mCRD-mediated mRNA stability complex (GO:0106002)
Mus musculus, miEAA, GO Annotations indirect mature

microRNAs (10):
- mmu-miR-669a-3-3p
- mmu-miR-329-3p
- mmu-miR-324-3p
- mmu-miR-181a-5p
- mmu-miR-377-3p
- mmu-miR-3108-5p
- mmu-miR-669a-3p
- mmu-let-7b-5p
- mmu-miR-362-3p
- mmu-miR-669o-3p
